protein K48-linked ubiquitination
Macaca mulatta, Gene Ontology annotations

A protein ubiquitination process in which a polymer of ubiquitin, formed by linkages between lysine residues at position 48 of the ubiquitin monomers, is added to a protein. K48-linked ubiquitination targets the substrate protein for degradation.

Identifier: GO:0070936
Synonyms: protein K48-linked polyubiquitination
Parent terms: is a protein polyubiquitination
Aspect: biological process
Evidence codes: IBA biological aspect of ancestor; IEA electronic annotation

Genes annotated directly (2):
- A0A5F7ZA02: involved in, IBA
- ZNRF2 (zinc and ring finger 2): involved in, IBA

Genes annotated directly: involved in, IEA (73):
ANAPC1, ANAPC10, ANAPC13, ANAPC16, ANAPC2, ANAPC4, ANAPC5, ANAPC7, ARIH2, BFAR, BTRC, CDC16, CDC23, CDC26, CDC27, CUL1, CUL3, DTX3L, DTX4, FBXO7, FBXO9, HACE1, HUWE1, IFI27, ITCH,
KBTBD2, KBTBD6, KBTBD7, KCMF1, KLHL3, MARCHF5, MARCHF6, MID2, MYCBP2, NEDD4L, NT5C2, PRKN, RAD51D, RBX1, RFFL, RNF115, RNF126, RNF146, RNF152, RNF170, RNF187, RNF216, RNF34, RNF5, SKP2,
SPSB3, SYVN1, TNFAIP3, TOPORS, TRIM21, TRIM32, TRIM36, TRIM45, TRIM55, TRIM6, TRIM65, TTC3, UBE2A, UBE2B, UBE2D2, UBE2D4, UBE2H, UBE2K, UBE2T, UBE3A, UBE3C, UBR4, UBR5

Genes annotated directly: involved in, IBA; IEA (9):
A0A5F8A332, AMFR, CDC34, FBXO38, PELI1, UBE2E2, UBE2E3, UBE2R2, ZNRF1

Genes annotated directly: involved in, IEA; IBA (5):
- UBE2D1 (ubiquitin conjugating enzyme E2 D1)
- UBE2D3 (ubiquitin conjugating enzyme E2 D3)
- UBE2E1 (ubiquitin conjugating enzyme E2 E1)
- UBE2G1 (ubiquitin conjugating enzyme E2 G1)
- UBE2G2 (ubiquitin conjugating enzyme E2 G2)
